Organism: Drosophila melanogaster
Source: Gene Ontology annotations
Aspect: cellular component
Evidence codes: IBA biological aspect of ancestor; ISS sequence or structural similarity; NAS non-traceable author statement; TAS traceable author statement

Genes annotated directly (4):
- BckdhA (Branched chain keto acid dehydrogenase E1 subunit alpha): part of, NAS PMID:38741935; ISS; IBA
- BckdhB (Branched chain keto acid dehydrogenase E1 subunit beta): part of, NAS PMID:38741935; ISS; IBA
- Dbct (Dihydrolipoamide branched chain transacylase E2): part of, TAS PMID:32680850; NAS PMID:38741935; IBA
- Dld: part of, NAS PMID:38741935; ISS

GO term: branched-chain alpha-ketoacid dehydrogenase complex
A multi-enzyme complex that catalyzes the oxidative decarboxylation of branched-chain alpha-ketoacids derived from L-leucine, L-isoleucine, and L-valine to branched-chain acyl-CoAs. The complex comprises multiple copies of three enzymes referred to as E1, E2 and E3: branched-chain alpha-ketoacid dehydrogenase (E1, a heterotetramer of two alpha and two beta subunits), dihydrolipoyl transacylase (E2), and dihydrolipoamide dehydrogenase (E3). Additional proteins may also be present.
Identifier: GO:0160157
Synonyms: BCKD complex; BKDH complex
Parent terms: is a alpha-ketoacid dehydrogenase complex; is a transferase complex
